# GOBP_ENDOTHELIUM_DEVELOPMENT

Organism: Mus musculus
Source: MSigDB 2026.2.Mm, GO biological process

endothelium development

Members (156):
Abcb1b Abcc1 Acvr1 Acvr2b Acvrl1 Adamts12 Add1 Afdn Agt Akap11 Alox12 Amotl2 Apold1 Arhgef26 Atoh8 Bloc1s6 Bmp4 Bmp6 Bmpr2 Bsg Btg1 Ccm2 Cd2ap Cd34 Cdh5
Ceacam1 Cldn1 Cldn3 Cldn5 Clic4 Cnmd Col18a1 Csnk2b Ctnnb1 Cul3 Cul7 Cxcl10 Cxcr4 Cysltr1 Dicer1 Dll1 Dll4 Dmd Dsg2 Dsp Edn1 Ednra Ehf Etv2 Ezr
F11r F2rl1 Fasn Fbn1 Fgf1 Flvcr2 Foxc2 Foxj2 Foxp1 Foxp3 Fstl1 Fzd4 Gdf2 Gja5 Gm45837 Gpx1 Hapln2 Heg1 Hey1 Hey2 Hoxa13 Hoxb5 Hpse Icam1 Id1
Ift88 Ikbkb Il1b Itgax Jag1 Kctd10 Kdm6b Kdr Krit1 Lcn2 Lipa Magi1 Marveld2 Mesp1 Met Mir874 Mrtfa Msn Myadm Myd88 Naglu Ndp Nos3 Notch1 Notch4
Nr2f2 Nrg1 Pbrm1 Pdcd10 Pde4d Pdgfb Pdpn Pecam1 Plcb1 Plod3 Ppp1r16b Proc Prok2 Prox1 Prox2 Ptprs Rap1a Rap1b Rap2c Rapgef1 Rapgef2 Rapgef3 Rbpj Rdx Rhoa
Rhob Robo4 Rock1 Rock2 S1pr1 S1pr2 S1pr3 Slc40a1 Smad4 Sox17 Sox18 Spry1 Sptbn4 Stard13 Stc1 Tgfbr1 Tie1 Tjp1 Tjp2 Tjp3 Tmem100 Tnf Tnfrsf1a Tnmd Ubiad1
Vcl Vegfa Vezf1 Vhl Zdhhc21 Zeb1

Exact source: GO:0003158
